# galactosylceramide biosynthetic process (GO:0006682)

Organism: Mus musculus
Source: miEAA, GO Annotations indirect mature

microRNAs (10):
- mmu-miR-129-5p
- mmu-miR-17-5p
- mmu-miR-223-3p
- mmu-miR-26a-5p
- mmu-miR-297a-5p
- mmu-miR-301b-3p
- mmu-miR-324-3p
- mmu-miR-686
- mmu-miR-758-3p
- mmu-miR-9-5p
